Organism: Homo sapiens
Source: Harmonizome dataset GO Molecular Function Annotations 2025
Set type: molecular function
Association: gene-molecular function associations from curated gene annotations
Measurement: association by literature curation

Genes (25):
AEBP1, AGBL1, AGBL2, AGBL3, AGBL4, AGBL5, AGTPBP1, CPA1, CPA2, CPA4, CPA5, CPA6, CPB1, CPB2, CPE, CPM, CPNE1, CPO, CPZ, FOLH1, HOMER2, MATCAP1, PEPD, VASH1, VASH2

Gene set: metallocarboxypeptidase activity
Catalysis of the hydrolysis of C-terminal amino acid residues from a polypeptide chain by a mechanism in which water acts as a nucleophile, one or two metal ions hold the water molecule in place, and charged amino acid side chains are ligands for the metal ions. (Gene Ontology, GO_0004181)
Link: http://amigo.geneontology.org/amigo/term/GO:0004181
